Blepharophimosis
Homo sapiens, Enrichr library Rare Diseases GeneRIF Gene Lists

Set type: genes associated with a disease
Resource: https://www.ncbi.nlm.nih.gov/gene/about-generif

Genes (30):
ADNP BRPF1 CALM1 CRYAA CYP17A1 FOXE1 FOXL2 FOXP1 FST KAT6B MASP1 MED12 NOTCH1 NR5A1 PIAS1 PIEZO2 PISRT1 RSPO1 SCARF2 SEPTIN9 SIRT1 SIX2 SMAD3 STAT3 TWIST1
UBE2I UBE3B WNT4 ZIC1 ZIC4
